GW559768X
Homo sapiens, DSigDB

Evidence: kinase inhibitor profiling, GSK panel

Targets (21):
- ABL1 (ABL proto-oncogene 1, non-receptor tyrosine kinase): 5.06% of control activity at 0.1uM; 5.56% of control activity at 0.1uM; 9.41% of control activity at 0.1uM; 5.23% of control activity at 0.1uM
- BLK (BLK proto-oncogene, Src family tyrosine kinase): 8.59% of control activity at 1uM
- BMX (BMX non-receptor tyrosine kinase): 6.84% of control activity at 1uM
- CSK (C-terminal Src kinase): 5.77% of control activity at 1uM
- EPHA2 (EPH receptor A2): 8.66% of control activity at 0.1uM; 4.3% of control activity at 1uM
- EPHA3 (EPH receptor A3): 7.75% of control activity at 0.1uM
- EPHA4 (EPH receptor A4): 10.69% of control activity at 0.1uM; 6.52% of control activity at 1uM
- EPHB2 (EPH receptor B2): 13.65% of control activity at 1uM
- EPHB3 (EPH receptor B3): 3.12% of control activity at 0.1uM; 2.73% of control activity at 1uM
- EPHB4 (EPH receptor B4): 8.36% of control activity at 0.1uM; 4.41% of control activity at 1uM
- FRK (fyn related Src family tyrosine kinase): 11.05% of control activity at 0.1uM; 4.34% of control activity at 1uM
- FYN (FYN proto-oncogene, Src family tyrosine kinase): 7.57% of control activity at 0.1uM; 5.87% of control activity at 1uM
- HCK (HCK proto-oncogene, Src family tyrosine kinase): 12.83% of control activity at 0.1uM; 10.09% of control activity at 1uM
- LCK (LCK proto-oncogene, Src family tyrosine kinase): 13.68% of control activity at 0.1uM; 2.91% of control activity at 1uM
- LYN (LYN proto-oncogene, Src family tyrosine kinase): 6.8% of control activity at 0.1uM; 8.11% of control activity at 0.1uM; 3.84% of control activity at 1uM; 3.29% of control activity at 1uM
- PDGFRA (platelet derived growth factor receptor alpha): 11.25% of control activity at 0.1uM; 14.95% of control activity at 1uM; 2.86% of control activity at 1uM; 5.05% of control activity at 1uM
- PTK6 (protein tyrosine kinase 6): 4.69% of control activity at 0.1uM; -2.99% of control activity at 1uM
- RET (ret proto-oncogene): 10.5% of control activity at 1uM; 11.62% of control activity at 1uM
- SIK1 (salt inducible kinase 1): 10.42% of control activity at 1uM
- SRC (SRC proto-oncogene, non-receptor tyrosine kinase): 7.78% of control activity at 0.1uM; 4.89% of control activity at 1uM
- YES1 (YES proto-oncogene 1, Src family tyrosine kinase): 10.68% of control activity at 0.1uM; 0.96% of control activity at 1uM
